RP5-875O13.1
Homo sapiens, miEAA, NPInter precursor

microRNAs (3):
hsa-mir-1301, hsa-mir-3960, hsa-mir-658
